# protein lysine deacetylase activity

Organism: Danio rerio
Source: Gene Ontology annotations
Aspect: molecular function
Evidence codes: IDA direct assay; IEA electronic annotation; ISS sequence or structural similarity

Catalysis of the reaction: Removal of an acetyl group from a lysine residue in a protein.

Genes annotated directly (2):
- hdac3 (histone deacetylase 3): enables, ISS; IEA
- hdac8 (histone deacetylase 8): enables, ISS; IEA

Shown not to apply (1):
- hdac10 (histone deacetylase 10): enables, IDA PMID:28516954

Further genes annotated to more specific terms (17):
cited1, hdac1, hdac11, hdac12, hdac4, hdac5, hdac7a, hdac7b, hdac9b, kdm1a, si:dkey-103i16.6, sirt1, sirt2, sirt3, sirt5, sirt7, smyd4

Identifier: GO:0033558
Synonyms: protein deacetylase activity
Parent terms: is a deacetylase activity; is a catalytic activity, acting on a protein
Child terms with annotated genes: histone deacetylase activity (19); tubulin deacetylase activity (1)
